microRNA set: AAGGCUC
Species: Mus musculus
Database: miEAA, miRBase Seed family mature

microRNAs (1):
mmu-miR-700-5p
